# nuclear type mitochondrial complex I deficiency 18

Organism: Xenopus tropicalis
Source: Alliance of Genome Resources disease annotations
Evidence codes: IEA electronic annotation

A nuclear type mitochondrial complex I deficiency that has material basis in homozygous or compound heterozygous mutation in the NDUFAF3 gene on chromosome 2p21.31.

Associated genes (1):
- ndufaf3 (NADH:ubiquinone oxidoreductase complex assembly factor 3): implicated via orthology, IEA based on NDUFAF3 (Hsa), NdufAF3 (Dme)

Identifier: DOID:0112070
Synonyms: MC1DN18
Parent terms: is a autosomal recessive disease; is a nuclear type mitochondrial complex I deficiency
